GO term: negative regulation of chorionic trophoblast cell proliferation
Species: Macaca mulatta
Database: Gene Ontology annotations
Description: Any process that stops, prevents or reduces the frequency, rate or extent of chorionic trophoblast cell proliferation.
Identifier: GO:1901383
Synonyms: down regulation of chorionic trophoblast cell proliferation; down-regulation of chorionic trophoblast cell proliferation; downregulation of chorionic trophoblast cell proliferation
Parent terms: is a negative regulation of cell population proliferation; is a regulation of chorionic trophoblast cell proliferation
Regulates: negatively regulates chorionic trophoblast cell proliferation
Aspect: biological process
Evidence codes: IEA electronic annotation

Genes annotated directly (2):
- ACVR1C (activin A receptor type 1C): involved in, IEA
- NODAL (nodal growth differentiation factor): involved in, IEA
